Gene-disease associations from all sources, text mining included, DisGeNET
Organism: Homo sapiens

BLEEDING DISORDER, PLATELET-TYPE, 21: FLI1
BLEPHAROCHEILODONTIC SYNDROME 1: CDH1
BLEPHAROCHEILODONTIC SYNDROME 2: CTNND1
BLEPHAROPHIMOSIS, PTOSIS, AND EPICANTHUS INVERSUS, TYPE II WITH DUANE RETRACTION SYNDROME: FOXL2
BLEPHAROSPASM, BENIGN ESSENTIAL, SUSCEPTIBILITY TO: DRD5, SCN8A, ADSS1
BLOOD GROUP--FROESE: SLC4A1
BLOOD GROUP--LUTHERAN NULL: BCAM
BLOOD GROUP--WALDNER TYPE: SLC4A1
BLOOD GROUP--WRIGHT ANTIGEN: SLC4A1
BLV Infections: COX2, PTGS2, SLC7A1, MTCO2P12
BNAR syndrome: FREM1, FRAS1, FREM2
BODY ACHE: ACHE, ALDH7A1, SMS, RSS
BODY COMPOSITION, BENEFICIAL: NR3C1
BODY MASS INDEX QUANTITATIVE TRAIT LOCUS 10: FFAR4
BODY MASS INDEX QUANTITATIVE TRAIT LOCUS 12 (disorder): PCSK1
BODY MASS INDEX QUANTITATIVE TRAIT LOCUS 14: FTO
BODY MASS INDEX QUANTITATIVE TRAIT LOCUS 16: SH2B1
BODY MASS INDEX QUANTITATIVE TRAIT LOCUS 18: MRAP2
BODY MASS INDEX QUANTITATIVE TRAIT LOCUS 19: ADCY3, CENPO
BODY MASS INDEX QUANTITATIVE TRAIT LOCUS 4 (disorder): UCP2
BODY MASS INDEX QUANTITATIVE TRAIT LOCUS 9: MC3R
BODY MASS INDEX, MODIFIER OF: PPARG
BOMBAY PHENOTYPE: FUT1
BOMBAY PHENOTYPE, DIGENIC: FUT1
BONE MARROW FAILURE SYNDROME 3: DNAJC21
BONE MARROW FAILURE SYNDROME 4: MYSM1
BONE MARROW FAILURE SYNDROME 5: TP53
BONE MINERAL DENSITY QUANTITATIVE TRAIT LOCUS 1: LRP5
BONE MINERAL DENSITY QUANTITATIVE TRAIT LOCUS 12: UGT2B17
BONE MINERAL DENSITY QUANTITATIVE TRAIT LOCUS 15: MIR2861, CDK9
BONE MINERAL DENSITY QUANTITATIVE TRAIT LOCUS 16: WNT1
BONE MINERAL DENSITY QUANTITATIVE TRAIT LOCUS 17: LGR4
BONE MINERAL DENSITY QUANTITATIVE TRAIT LOCUS 18: PLS3
BONE MINERAL DENSITY QUANTITATIVE TRAIT LOCUS 8: CALCR
BONE MINERAL DENSITY VARIATION QUANTITATIVE TRAIT LOCUS: COL1A1
BPES type I: FOXL2, HNF1B
BPES type II: FOXL2
BRACHYCEPHALY, TRICHOMEGALY, AND DEVELOPMENTAL DELAY: RPS23, ATG10
BRACHYDACTYLY, TYPE A1, C: GDF5, DMP1, GDF5-AS1
BRACHYDACTYLY, TYPE A1, D: BMPR1B
